HLX (H2.0 like homeobox)
Homo sapiens, ChEA3 tissue library, liver

Content: genes co-expressed with the factor in samples of this tissue

Co-expressed genes (300):
MAN1C1, LILRB5, VSIG4, LYVE1, IGFBP4, MS4A4A, BMERB1, SNED1, LDHD, TK2, ASMTL, GRHPR, C1R, CAPN3, HAAO, DBH, KCNN2, ASPDH, CADM3, LIMS2, NGFR, FXYD6, HGFAC, SLC25A18, CYP27A1,
ZBED1, FLT4, SLC66A2, TNS2, PROC, PTH1R, FTCD, MAFB, DHRS4, MASP2, PLIN5, RSPO1, IGFALS, ORAI3, C1S, DGAT2, LIME1, C7, TTC36, DES, IL27, CDH23, CDK9, ACSM5, SELENOO,
INMT, SLC27A5, SLC35B4, GLYCTK, ZCCHC24, ACBD4, DPYS, CD14, C3P1, PTGIS, HS3ST2, ADAMTS13, SLC22A1, ANGPTL6, ARSD, NHERF2, GNMT, MTARC2, SIGLEC1, PCK2, FAM20A, LCAT, AZGP1, ANKRD24, CSAD,
PARP3, F11, MLYCD, ABHD14B, SIGLEC9, IGSF10, F12, COQ10A, TMEM176A, RBP5, HEY2, EXOC3L2, SCARF1, DEXI, GCDH, GPNMB, PDE1A, PIPOX, FCGRT, TMCO6, HEBP1, MPND, ALDH1L1, ST3GAL5, GCGR,
MAT1A, TNFRSF1A, WNT4, WT1, PNPLA7, BPHL, OGDHL, OAF, DHRS12, AGXT, ECHDC2, HAND2, RGL1, CROCC2, PAPLN, STAC3, FAHD2A, SULF2, KDM8, RORC, CTSF, ZFPM2, IVD, SARDH, EML3,
A1BG, DHRS1, ARMH1, TMIGD3, ASPG, CLEC3B, SERPING1, VXN, ALDH8A1, LRCOL1, CD81, SHFL, MACROD1, FXYD1, HAGH, CFP, CYP2D6, ZGPAT, MRC1, CYP4F2, DAO, DAAM2, ADAMTS9, CBS, TKFC,
MSRA, GTF2IRD2B, KCNJ8, GPT, CLEC4G, CCND2P1, CISH, FOLR2, PTMS, TAT, MOCS1, SEC14L2, ECHDC3, PGLYRP2, MTARC1, CD163, HJV, GLYAT, NDRG2, ACADS, TNFRSF14, DHRS4L2, C1QB, TFR2, DCXR,
SEPTIN4, SIGLEC8, SLC47A1, ETNK2, SIRT5, DOK5, ALDH2, MOGAT2, PLG, SLC25A34, ADHFE1, ITIH4, ACP5, HOGA1, SRPX, TBC1D2B, TCEA3, HSD17B6, MARCO, GLYATL1, MAF, C3AR1, DHX58, UPB1, MPEG1,
SHMT1, SEPHS2, GCKR, TPPP2, ARID3C, SLC38A3, KHK, STPG3, TMEM82, ITIH1, FMO3, HPR, ADH1C, FBP1, CDHR5, CES3, BHMT2, CMBL, LDB2, RFTN1, SLC25A10, SIGLEC11, HMGCL, FUOM, CYP4A11,
ACKR5, HAO2, SLC28A1, RP11-43P8.2, CYP2A6, USP30, ECHS1, FCGR2B, ALDOB, CLDN14, COQ9, QDPR, PHYHD1, GPR146, HAO1, ADAMTS5, TMEM198B, ACOX2, UROC1, BDH1, UCK1, NPIPB15, C3, SLC37A4, ADAP2,
F7, NEURL1B, CLEC4M, NPR1, RCL1, CFI, C1RL, CPT2, SLC6A13, CHAD, SLC25A47, HEG1, FAAH, ITGAD, ADGRF5, ENG, GJA4, CIDEB, CARS2, PLGLB1, ARMC5, PEMT, D2HGDH, CYP4F12, ISOC2,
STARD5, USH2A, KNG1, SNRPCP17, CCM2L, CMKLR1, PXMP2, RP5-966M1.6, WBP1L, MTHFD1, USF2, RAMP3, GPD1, GPR137B, SORD, OXER1, NUDT7, LCN12, BCKDK, P2RX7, SLC6A1, RANBP10, GSTZ1, EXOC3L4, PGM1
